mRNA (2'-O-methyladenosine-N6-)-methyltransferase activity
Bos taurus, Gene Ontology annotations

Catalysis of the reaction: S-adenosyl-L-methionine + m(7)G(5')pppAm = S-adenosyl-L-homocysteine + m(7)G(5')pppm(6)Am.

Identifier: GO:0016422
Parent terms: is a mRNA methyltransferase activity
Aspect: molecular function
Evidence codes: IEA electronic annotation

Genes annotated directly (2):
- PCIF1 (phosphorylated CTD interacting factor 1): enables, IEA
- METTL3 (methyltransferase 3, N6-adenosine-methyltransferase complex catalytic subunit): enables, IEA
